GO term: fructose-1-phosphate aldolase activity
Species: Drosophila melanogaster
Database: Gene Ontology annotations
Description: Catalysis of the reaction: beta-D-fructose-1-phosphate = D-glyceraldehyde + dihydroxyacetone phosphate.
Identifier: GO:0061609
Parent terms: is a aldehyde-lyase activity
Aspect: molecular function
Evidence codes: IDA direct assay; IEA electronic annotation

Genes annotated directly (1):
- Ald1 (Aldolase 1): enables, IDA PMID:8537310; IEA
